PD229883
Homo sapiens, Probes & Drugs

Targets (4):
- FTL (ferritin light chain): biochemical pActivity 5.6
- MAPT (microtubule associated protein tau): biochemical pActivity 4.45
- POLB (DNA polymerase beta): biochemical pActivity 4.5
- TP53 (tumor protein p53): biochemical pActivity 8.35
